cellular response to hydroperoxide
Rattus norvegicus, Gene Ontology annotations

Any process that results in a change in state or activity of a cell (in terms of movement, secretion, enzyme production, gene expression, etc.) as a result of a hydroperoxide stimulus. Hydroperoxides are monosubstitution products of hydrogen peroxide, HOOH.

Identifier: GO:0071447
Parent terms: is a response to hydroperoxide; is a cellular response to oxidative stress; is a cellular response to oxygen-containing compound
Child terms with annotated genes: cellular response to alkyl hydroperoxide (2); cellular response to lipid hydroperoxide (1)
Aspect: biological process
Evidence codes: IEA electronic annotation; IEP expression pattern; ISO sequence orthology

Genes annotated directly (4):
- Aif1 (allograft inflammatory factor 1): involved in, IEP PMID:16877440
- Mir145 (microRNA 145): involved in, IEP PMID:23028672
- Nefh (neurofilament heavy chain): involved in, IEP PMID:30041238
- Prkd1 (protein kinase D1): involved in, IEA; ISO

Genes annotated directly: acts upstream of or within, ISO (4):
Ddias, Oxr1, Tmigd1, Tp53inp1

Genes annotated directly: involved in, ISO (5):
LOC134486712, Dapk1, Prkcd, Cd36l1, Cd36

Further genes annotated to more specific terms (3):
- Mgst1 (microsomal glutathione S-transferase 1)
- Ccl5 (C-C motif chemokine ligand 5)
- Sin3a (SIN3 transcription regulator family member A)
